Lung v1-L1-Fibromyocyte
Homo sapiens, Enrichr library Azimuth 2023

Set type: marker genes of a cell type
Resource: https://azimuth.hubmapconsortium.org/

Genes (9):
- CLU (clusterin)
- CSRP1 (cysteine and glycine rich protein 1)
- ALKAL1 (ALK and LTK ligand 1)
- IGF1 (insulin like growth factor 1)
- RAMP1 (receptor activity modifying protein 1)
- MET (MET proto-oncogene, receptor tyrosine kinase)
- CNN1 (calponin 1)
- CST5 (cystatin D)
- HSPB3 (heat shock protein family B (small) member 3)
